Mouse 339 L6b CTX
Mus musculus, Enrichr library Allen Brain Atlas 10x scRNA 2021

Set type: marker genes of a cell type
Resource: https://portal.brain-map.org/

Up-regulated or higher (89):
4833439L19Rik, Acin1, Arhgef3, Arid4a, Arrb1, Bcl2, Bcl2l1, Bmpr1b, Ccdc12, Ccdc138, Cd164, Cdadc1, Chga, Chrna4, Cldnd1, Cyb5a, D130043K22Rik, Ddhd2, Dip2a, Dixdc1, Dnajc3, Elapor1, Emc3, Epn2, Fads1,
Fam110b, Fam124a, Fancd2, Fntb, Gatad1, Gfra4, Glra2, Gng12, Gpatch2l, Gpr45, Grk2, Gtf3c1, Herc4, Hipk2, Hivep1, Hnrnpll, Hs3st5, Irf2bpl, Ivns1abp, Lrrtm2, Map3k10, Mark1, Mcf2l, Ndn, Nhsl2,
Nipal3, Odf2, Osbpl10, Otulin, P4ha1, Pakap, Pithd1, Ppp6r2, Prkar2b, Prrt3, Prss12, Psmd11, Psmd14, Ptp4a3, Rab26, Ralgps2, Ripor1, Rnf130, Rnf24, Rptor, Scg3, Shisal1, Slc35f3, Slc36a1, Smurf1,
St6gal2, St7, Stim1, Stx16, Syt5, Tmem109, Tmem121b, Tmem151b, Tmem50a, Tmod1, Ttc9, Uap1, Zdhhc9, Zmiz2

Down-regulated or lower (9):
- Nebl (nebulette)
- Dpp6 (dipeptidylpeptidase 6)
- Kctd16 (potassium channel tetramerisation domain containing 16)
- Rasgrf1 (RAS protein-specific guanine nucleotide-releasing factor 1)
- Nav1 (neuron navigator 1)
- Slc2a13 (solute carrier family 2 (facilitated glucose transporter), member 13)
- Sntg1 (syntrophin, gamma 1)
- Srgap3 (SLIT-ROBO Rho GTPase activating protein 3)
- Slc24a3 (solute carrier family 24 (sodium/potassium/calcium exchanger), member 3)
